Gene list: eGFP-GATA2 K562 hg19
Species: Homo sapiens
Database: Enrichr library ENCODE TF ChIP-seq 2015
Set type: target genes near binding peaks of a transcription factor in ChIP experiments
Resource: http://genome.ucsc.edu/ENCODE/downloads.html

Genes (2000):
AAGAB, AAR2, AATF, ABCA17P, ABCD2, ABCE1, ABCF2, ABCF3, ABHD18, ABHD5, ACAA2, ACAD10, ACAT1, ACBD5, ACBD6, ACD, ACIN1, ACOT13, ACP2, ACP6, ACTR3C, ACY1, ACYP2, ADAM10, ADAT1,
ADAT2, ADCY10, AFG1L, AGBL3, AGL, AGPAT1, AGPAT4, AHSA1, AHSP, AIFM1, AK2, AKIRIN2, AKIRIN2-AS1, AKR1E2, ALDH16A1, ALG14, ALG2, ALKBH2, ALKBH7, ALOXE3, AMBRA1, AMHR2, ANAPC10, ANAPC15, ANAPC16,
ANAPC2, ANKRD13C, ANKRD13C-DT, ANKRD34A, ANP32E, AP1G1, AP2B1, AP3S1, AP3S2, AP5M1, APBA3, APEX1, API5, APLNR, APOC1, APOL1, APOM, APOOL, APTX, AQP10, AQP8, ARAP3, AREL1, ARFIP1, ARFIP2,
ARHGAP18, ARHGDIB, ARHGEF11, ARL1, ARL13B, ARL6IP1, ARMC5, ARNT, ARSK, ART4, ASAH2B, ASB16-AS1, ASB8, ASH2L, ASIC4, ASNS, ASNSD1, ASPM, ATAD5, ATF6, ATG12, ATG2A, ATG4C, ATG4D, ATG5,
ATG7, ATG9B, ATL3, ATP1A1-AS1, ATP5F1D, ATP5MC1, ATP5MC3, ATP6V0D1, ATP6V0E2, ATP6V1C1, ATP6V1E1, ATPSCKMT, ATXN7L3B, AUNIP, AURKA, AURKAIP1, AURKB, B2M, B3GAT3, B9D2, BANF1, BAX, BAZ1A, BAZ1B, BAZ2B,
BBS1, BBS12, BBS7, BBX, BCAS2, BCKDHA, BCKDK, BCL2A1, BCL2L13, BCL7B, BCLAF1, BDH2, BDP1, BEST1, BKGD, BLM, BLOC1S3, BLOC1S4, BLZF1, BMP10, BORCS7, BORCS7-ASMT, BPGM, BPNT1, BRAP,
BRCA1, BRD8, BRIX1, BSDC1, BST2, BTBD18, BTG1, BTK, BTN2A3P, BTN3A1, BTN3A2, BTRC, BUB1B, BYSL, C11ORF48, C11orf71, C12orf43, C17orf75, C19orf25, C19orf53, C19orf73, C1D, C1S, C2CD3, C2CD5,
C2orf42, C2orf69, C2orf76, C3AR1, C4orf33, C5orf15, C6orf89, C7, C8G, C8orf44, C8orf44-SGK3, C8orf76, C9orf40, C9orf43, CA1, CA5BP1, CACYBP, CALCRL, CALHM5, CALM2, CAPZA1, CASC3, CASS4, CAST, CAT,
CATSPERD, CBLL1, CCDC12, CCDC127, CCDC142, CCDC163, CCDC174, CCDC180, CCDC43, CCDC50, CCDC51, CCDC7, CCDC8, CCDC85B, CCDC87, CCDC90B, CCDC97, CCDC9B, CCL5, CCNB1, CCNG1, CCNG2, CCNL1, CCNT1, CCR4,
CCT2, CCT6A, CCT6B, CCT7, CCT8, CD200R1L, CD2BP2, CD320, CD37, CD52, CD55, CD72, CD80, CD83, CD8A, CDC123, CDC25C, CDC27, CDC6, CDCA2, CDK15, CDK16, CDK20, CDK2AP2, CDK4,
CDK5RAP1, CDK7, CDKL3, CDNF, CELA2A, CELA2B, CENATAC, CENPQ, CENPW, CEP164, CEP290, CEP350, CEP44, CEP57L1, CFAP20, CFAP210, CFAP263, CFAP298, CFAP68, CFAP69, CHCHD3, CHCHD5, CHD1L, CHID1, CHMP4A,
CHTOP, CIMIP6, CISD1, CKLF, CKLF-CMTM1, CLCC1, CLCN6, CLDN12, CLIC2, CLPB, CLTA, CLTB, CMSS1, CNN1, CNOT2, CNOT7, CNPY2, CNPY4, COA4, COA5, COA7, COASY, COG1, COG2, COG3,
COL6A4P1, COL8A2, COLEC11, COMMD1, COMMD2, COPB2, COPE, COPG1, COPS2, COPS4, COPZ1, COQ10A, COQ10B, COQ5, COQ7, CORO7, CORO7-PAM16, COX14, COX16, COX7A2, COXFA4, CPNE1, CPOX, CPT2, CRADD,
CRBN, CRCP, CREB3L3, CREBL2, CREG1, CRELD1, CRKL, CRLF3, CRY1, CRY2, CRYAB, CRYBB1, CRYZ, CRYZL1, CSDE1, CSE1L, CSKMT, CSNK1E, CSPG5, CST9L, CSTA, CSTF1, CTDSP1, CTDSPL2, CTH,
CTPS2, CTR9, CTU1, CUL7, CUL9, CUTC, CWC15, CWC22, CYB561A3, CYB5B, CYB5D1, CYB5R4, CYP3A5, CYP4F2, CZIB, DAZAP2, DBI, DBR1, DBT, DCAF7, DCAF8, DCAKD, DCLRE1A, DCP1A, DCPH1,
DCTN4, DCUN1D5, DDHD2, DDOST, DDX1, DDX18, DDX19A, DDX20, DDX39A, DDX41, DDX49, DDX5, DDX50, DDX55, DECR1, DEDD2, DENR, DGCR8, DGKA, DGKH, DGUOK, DHDDS, DHRS7B, DHX15, DHX38,
DHX40, DHX57, DIMT1, DLAT, DLD, DLEU1, DMBX1, DNAAF10, DNAH14, DNAJA3, DNAJB8, DNAJB9, DNAJC16, DNAJC18, DNAJC25, DNAJC25-GNG10, DNAJC27, DNAJC27-AS1, DNAJC28, DNLZ, DNPH1, DNTTIP2, DOP1B, DPAGT1, DPH5,
DPM3, DPP8, DPY19L4, DQX1, DRAM2, DRC4, DRC9, DRG2, DSCR8, DSN1, DTWD1, DUS4L, DUSP10, DUSP12, DUSP13B, DYNC2H1, DYNC2I2, DYNC2LI1, EAF2, EARS2, EBP, ECD, ECH1, ECHDC1, EDEM2,
EEF1E1, EEF1E1-BLOC1S5, EFCAB11, EFCAB12, EFCAB7, EGF, EGFL7, EI24, EID1, EIF1AD, EIF1B, EIF2B1, EIF2B4, EIF2B5, EIF3E, EIF3H, EIF3M, EIF4G2, ELAC2, ELMOD2, ELOVL5, ELP3, ELP4, ELP6, EMC1,
EME1, ENDOV, ENOPH1, ENTPD3, ENTPD3-AS1, EOLA1, EPB42, EPG5, EPOR, ERAL1, ERBB2, ERCC2, ERCC6, ERCC6L2, ERI1, ERMARD, ERP29, ERP44, ERVFRD-1, ESCO1, ETFA, ETFDH, ETV2, EVI5, EXD1,
EXO1, EXOC2, EXOC5, EXOC7, EXOSC2, EXOSC8, EXOSC9, FAAP24, FAHD1, FAM111A, FAM120AOS, FAM124B, FAM149B1, FAM227B, FAM24B, FAM24B-CUZD1, FAM32A, FAM3C, FANCA, FANCD2, FANCI, FASTKD4, FAU, FBXO28, FBXO4,
FBXW5, FCF1, FCHO2, FCRLA, FDPS, FDX2, FDXACB1, FEN1, FGD2, FGFBP3, FGGY, FKBP5, FLJ32224, FLJ33065, FLJ46257, FLOT2, FLVCR1, FLVCR1-DT, FMC1, FNBP4, FNDC11, FPGT, FPGT-TNNI3K, FRA10AC1, FRZB,
FSBP, FTCDNL1, FUZ, FYB1, FYTTD1, FZR1, GABARAP, GABARAPL2, GABPA, GABPB1, GABPB2, GABRA3, GALC, GALK2, GAR1, GARS1, GASK1B, GATC, GATD3, GBP2, GCDH, GCFC2, GCKR, GCN1, GDAP2,
GDF2, GDPD1, GDPGP1, GFI1B, GFM2, GHRL, GINS3, GJC3, GLA, GLB1, GLO1, GLOD4, GMEB1, GMFB, GMNN, GNB5, GNL2, GOLGA4, GOLT1B, GOPC, GOSR2, GOT1L1, GOT2, GP1BB, GP6,
GPAM, GPATCH8, GPHN, GPN3, GPR107, GPR176, GPR85, GPRC5A, GRAMD2B, GRPEL2, GRWD1, GSR, GSTA4, GSTCD, GSTK1, GSTM4, GTF2B, GTF2F2, GTF2H1, GTF2H3, GTF2H5, GTF3C3, GTF3C6, GTPBP10, GTPBP8,
GTSF1, GUCY2EP, GUF1, GULP1, H2AC11, H2AC12, H2AC17, H2AC7, H2AC8, H2BC11, H2BC12, H2BC17, H2BC5, H2BC7, H2BC8, H2BC9, H3C10, H3C4, HACD3, HACE1, HADH, HAGH, HAMP, HAUS2, HAUS6,
HAX1, HBBP1, HBD, HBS1L, HCG18, HCG25, HDGF, HEATR1, HELB, HELQ, HEPH, HES1, HIGD2A, HILPDA, HINT3, HIPK1, HLCS, HLTF, HMGB2, HMGCS1, HNRNPA0, HNRNPA1, HNRNPA1P10, HNRNPH2, HOXB4,
HPD, HPS5, HSD11B1, HSD17B10, HSD17B4, HSD3B1, HSP90AA1, HSP90AB1, HSPA14, HSPA1L, HSPA4, HSPA9, HSPB1, HTATIP2, HTRA2, HYPK, IARS1, IBTK, ICAM4, ICE2, ID1, IER3, IFI16, IFI35, IFIT3,
IFNAR1, IFNGR1, IFT46, IFT70A, IFT80, IFTAP, IGF1, IGF2BP3, IGHMBP2, IK, IKBKG, IKZF3, IKZF4, IL17RE, IL2RB, IL33R, IL40, IL4I1, IL5RA, IMMP1L, IMP4, INHA, INHBE, INO80B, INO80B-WBP1,
INPP4A, INTS12, INTS14, INTS2, INTS4, INTS5, INTS8, INVS, IPO13, IQCB1, IQCH, IRAG1-AS1, IRAK1BP1, IRAK2, IRF9, ISG20, ISY1, ISY1-RAB43, ITGB3BP, ITM2A, JPX, JTB, JUN, KAT6B, KAT7,
KBTBD6, KCTD20, KDM4D, KDM8, KEAP1, KGD4, KHDC4, KIAA0319L, KIAA0586, KIAA0753, KIAA0825, KIAA1143, KIAA1191, KIAA1586, KIAA2013, KICS2, KIF11, KIF14, KIF15, KIF20A, KIF20B, KIF24, KIF2C, KIFAP3, KIFBP,
KISS1R, KLC2, KLF1, KLHDC3, KLHDC8B, KLHL20, KLHL27, KLHL4, KLHL8, KLK10, KNTC1, KRR1, KRT15, KRT72, KTI12, L3MBTL2, LAMTOR2, LAMTOR4, LARP4, LARS1, LATS1, LAX1, LBR, LCA5, LDAF1,
LDHA, LEAP2, LEKR1, LENG8, LEO1, LETM2, LETMD1, LHFPL5, LIAS, LIMA1, LINC-PINT, LINC00467, LINC01446, LINC01530, LINC02913, LIPT1, LMAN2L, LMBR1L, LMLN, LNPK, LOC100129361, LOC100129518, LOC100130581, LOC100131551, LOC100131564,
LOC100132707, LOC100133315, LOC100233209, LOC100270746, LOC100292680, LOC100294362, LOC100302650, LOC100498859, LOC100499227, LOC100499484, LOC100505676, LOC100505702, LOC100505783, LOC100505795, LOC100505876, LOC100506207, LOC100506462, LOC100506804, LOC100506810, LOC100506963, LOC100507194, LOC100507250, LOC100507266, LOC100507300, LOC100507373,
LOC100507410, LOC100507557, LOC147727, LOC148189, LOC149086, LOC151534, LOC152225, LOC254100, LOC254128, LOC283089, LOC285441, LOC285456, LOC286238, LOC386758, LOC388553, LOC399815, LOC400657, LOC401109, LOC401980, LOC404266, LOC440288, LOC440600, LOC619207, LOC642846, LOC643723,
LOC643770, LOC647323, LOC728558, LOC728743, LOC728752, LOC729013, LOC729156, LOC729852, LOC731779, LOC90246, LONP2, LPXN, LRG1, LRIF1, LRIG2, LRR1, LRRC40, LRRC4C, LRRC57, LRRC61, LRRC71, LRRIQ3, LTN1, LTV1, LUC7L3,
LY6S-AS1, LYL1, LYPLAL1, LYRM2, MAGT1, MALSU1, MANBAL, MAP1LC3B2, MAP3K3, MAP3K6, MAPK6, MAPKBP1, MARCHF7, MAS1, MAT1A, MBNL1, MBOAT4, MCCC2, MCFD2, MCRS1, MCTS1, MDH2, MDM4, MDN1, MEA1,
MEAK7, MECR, MED10, MED16, MED18, MED20, MED21, MED24, MED25, MED29, MEPCE, METAP1D, METTL1, METTL14, METTL25, METTL3, METTL5, MFSD1, MGC16703, MICU1, MID1IP1, MINDY2, MINDY3, MIR1205, MIR145,
MIR184, MIR1908, MIR223, MIR301B, MIR3124, MIR3184, MIR3189, MIR3191, MIR3193, MIR324, MIR3650, MIR3655, MIR3656, MIR3678, MIR423, MIR4256, MIR4257, MIR4309, MIR4453, MIR4690, MIR4706, MIR4738, MIR4741, MIR4766, MIR611,
MIR626, MIR648, MITD1, MIX23, MKRN1, MKRN3, MKS1, MLF1, MLKL, MMACHC, MMS22L, MMUT, MNS1, MOB4, MON1B, MPDU1, MPP1, MPV17, MPZL3, MR1, MRGPRE, MRM3, MROCKI, MRPL1, MRPL10,
MRPL12, MRPL19, MRPL21, MRPL24, MRPL27, MRPL30, MRPL33, MRPL40, MRPL46, MRPL47, MRPL48, MRPL49, MRPL51, MRPL52, MRPL53, MRPS11, MRPS14, MRPS15, MRPS17, MRPS18C, MRPS21, MRPS28, MRPS30, MRPS31, MRPS7,
MRTO4, MS4A2, MS4A3, MSH2, MSH6, MSS51, MST1P2, MTERF1, MTF1, MTF2, MTHFD2, MTHFR, MTIF2, MTOR, MTRF1L, MTRFR, MTX1, MTX2, MUL1, MUS81, MYL12A, MYL4, MYLK-AS1, MYNN, MYO18B,
MYO6, N4BP2L2, NAA11, NAA25, NAA38, NAA50, NACA, NAE1, NAGK, NAGLU, NAGPA, NAP1L1, NAPEPLD, NASP, NBR1, NBR2, NCAPD3, NCKAP1L, NCKIPSD, NCOA7, NCSTN, NDUFA1, NDUFA11, NDUFA13, NDUFA2,
NDUFA3, NDUFAF4, NDUFB11, NDUFB2, NDUFB3, NDUFB5, NDUFB9, NDUFS4, NECAP1, NECAP2, NEDD9, NEIL1, NEK2, NEK3, NEK4, NEK8, NELFA, NEMF, NEMP2, NFATC2IP, NFIA, NFKBIB, NFKBIZ, NGDN, NGLY1,
NGRN, NHLRC4, NIF3L1, NIPSNAP3B, NLRP12, NME1, NME1-NME2, NME7, NMRAL2P, NMT1, NMUR1, NOL11, NOL6, NOL7, NOLC1, NOP10, NOP14, NOP16, NOP53, NOP58, NPAT, NPLOC4, NR0B2, NRM, NSA2,
NSFL1C, NSL1, NSMCE1, NSRP1, NSUN5, NUCB2, NUDCD3, NUDT13, NUDT17, NUDT3, NUDT5, NUDT9, NUF2, NUFIP2, NUP155, NUP35, NUP42, NUP88, NUPR1, NUSAP1, NVL, OCIAD1, ODAD3, ODAPH, ODF2L,
ODR4, OGG1, OIP5, OR2B2, OR4N5, OR8B8, ORC3, ORC5, ORMDL2, ORMDL3, OS9, OSBP, OSER1, OSGEP, OSGIN1, OSR2, OTUD6B, OXSM, P2RX1, P4HA1, PAAF1, PABIR3, PAF1, PAFAH2, PAIP2,
PAIP2B, PAN2, PBLD, PCDHB15, PCED1B, PCGF1, PCGF5, PCK1, PCMTD1, PCNX4, PCSK4, PCSK9, PCYT1A, PCYT1B, PDCD6IP, PDCD7, PDCL3, PDE12, PDE4A, PDF, PDIA5, PDSS2, PEX1, PEX12, PEX13,
PEX3, PEX6, PEX7, PFDN1, PGAP3, PGBD2, PHAX, PHF20, PHGR1, PHOSPHO2, PHOSPHO2-KLHL23, PHTF2, PICALM, PIF1, PIGK, PIGL, PIGM, PIGO, PIGV, PIH1D1, PIK3IP1, PINK1, PIP4K2C, PIP4P1, PIP4P2,
PIP5K1C, PITHD1, PJVK, PKD2L2, PKIB, PKLR, PLEKHB2, PLEKHH3, PLEKHM3, PLIN5, PLOD1, PLS1, PNKP, PNPLA7, PNPO, POC1A, POC5, POFUT4, POGLUT1, POLE3, POLG2, POLR1G, POLR1H, POLR3GL, POP1,
POP4, POP5, PPAN, PPAN-P2RY11, PPID, PPIF, PPIG, PPIH, PPIL1, PPIL2, PPIL6, PPM1A, PPME1, PPOX, PPP1CA, PPP1R14B, PPP1R15B, PPP1R35, PPP1R37, PPP2R3C, PPT1, PRDX5, PRG2, PRIM2, PRKCSH,
PRKRA, PRKRIP1, PROCA1, PROCR, PRORP, PRORSD1P, PROSER3, PRPF3, PRPF38B, PRPSAP1, PRPSAP2, PRR11, PRR13, PRR19, PRRC1, PRSS16, PRSS30P, PSD4, PSMA3-AS1, PSMA5, PSMB2, PSMB4, PSMB5, PSMB6, PSMB7,
PSMC3IP, PSMC6, PSMD3, PSMD9, PSME3, PSPC1, PSPH, PSRC1, PTGDR2, PTGR2, PTPA, PTPN4, PTS, PUF60, PUM1, PUS3, PUS7L, PXMP4, PXT1, PYM1, PYROXD1, QNG1, QPRT, QRSL1, R3HCC1L,
RAB11A, RAB11FIP1, RAB27B, RAB3D, RAB3GAP1, RAD1, RAD18, RAD23A, RAD50, RAD51B, RAD52, RAD54B, RAET1E, RAF1, RANBP2, RARS1, RARS2, RASAL1, RASGRP4, RASSF6, RBBP8, RBM10, RBM12, RBM12B-AS1, RBM14,
RBM14-RBM4, RBM17, RBM3, RBM4, RBM45, RBM8A, RBMS2, RBP5, RCC1, RDM1, RECQL, RECQL5, REPS1, REXO4, RFC1, RFC2, RFC4, RFESD, RFPL4B, RFWD3, RFXANK, RGL1, RGS5, RHAG, RILP,
RIMOC1, RIOK1, RLN3, RMDN1, RMI2, RNF111, RNF113A, RNF121, RNF125, RNF141, RNF150, RNF181, RNF7, RNPS1, RNU11, RNU4ATAC, RPA2, RPAIN, RPAP1, RPF1, RPL14, RPL15, RPL23, RPL23A, RPL27,
RPL27A, RPL31, RPL32P3, RPL34, RPL35, RPL35A, RPL36A, RPL36A-HNRNPH2, RPL37, RPL39L, RPL41, RPL5, RPL7L1, RPL9, RPP40, RPRD1B, RPS11, RPS12, RPS13, RPS19, RPS26, RPS27, RPS27A, RPS3A, RPS6,
RPS6KB1, RPS6KC1, RPS7, RPS8, RPSA, RPUSD2, RPUSD3, RPUSD4, RRAGA, RRM1, RRS1, RSL1D1, RSPH4A, RSRC1, RSRC2, RTCA, RTEL1, RTEL1-TNFRSF6B, RTN4IP1, RTTN, RUBCN, RUNX1, RWDD1, S100A13, S100A4,
S100Z, SACK1A, SAE1, SAMD15, SAP30BP, SARNP, SART1, SART3, SCAF11, SCAI, SCARNA13, SCARNA2, SCFD1, SCGN, SCHIP1, SCLT1, SCN9A, SDCBP, SDCCAG8, SDE2, SDHA, SDHAF2, SDHAF4, SDHC, SDHD,
SEC22C, SEC23IP, SEC24C, SECISBP2L, SELENOI, SELENOK, SELENOP, SELENOT, SELPLG, SEM1, SENP7, SEPTIN12, SERF2-C15ORF63, SERINC1, SERINC4, SERPINB1, SERPINC1, SERPINE1, SERTAD1, SETD4, SF3A2, SF3B3, SF3B5, SFSWAP, SFT2D3,
SFXN5, SGF29, SH2D2A, SH3BGR, SH3BGRL3, SHF, SHOX2, SIL1, SIN3B, SIRAL1, SIRT2, SKA2, SKAP2, SKIC3, SLAMF7, SLAMF9, SLC10A7, SLC12A2-DT, SLC22A11, SLC22A5, SLC25A12, SLC25A16, SLC25A21, SLC25A36, SLC25A39,
SLC25A44, SLC25A45, SLC25A46, SLC25A48, SLC25A53, SLC26A1, SLC29A1, SLC29A3, SLC2A1, SLC2A12, SLC30A7, SLC33A1, SLC35A1, SLC35A2, SLC35A5, SLC35B3, SLC35F5, SLC39A3, SLC45A4, SLC4A1AP, SLC4A2, SLC50A1, SLC60A2, SLC67A2, SLC9C2,
SLEAR, SLF1, SLF2, SMARCD3, SMC4, SMCO1, SMIM10, SMIM12, SMIM3, SMIM7, SMIM8, SMU1, SNAP23, SNAPC1, SNAPC5, SNHG15, SNHG3, SNHG32, SNORA16A, SNORA17A, SNORA24, SNORA57, SNORA71E, SNORD12, SNORD48,
SNORD49A, SNORD50A, SNORD50B, SNORD95, SNORD96A, SNORD96B, SNRNP35, SNRNP40, SNRNP70, SNRPA, SNRPB, SNRPD1, SNRPD2, SNUPN, SNW1, SNX13, SNX17, SNX3, SOAT2, SOCS2, SOSTDC1, SP3, SP5, SPAG17, SPAG5,
SPAG5-AS1, SPC25, SPCS2, SPG11, SPI1, SPINK4, SPMIP8, SPOCD1, SPRY1, SPTA1, SPTBN5, SPTY2D1, SRD5A3, SRF, SRP19, SRP54, SRP9, SRRM2, SRRT, SRSF1, SRSF11, SSNA1, SSR1, SSU72, ST6GALNAC1,
ST7L, STAM, STARD10, STAT6, STIL, STK25, STMP1, STOM, STOML1, STOML2, STT3A, STX18, STX7, STXBP3, STYK1, STYXL1, SUB1, SUCO, SUMF1, SUMO2, SUPT5H, SUPT7L, SUPV3L1, SURF6, SWSAP1,
SYAP1, SYF2, SYNRG, TAB3, TACO1, TAF11, TAF12, TAF1A, TAF1C, TAF1D, TAF4B, TAF6, TAGLN2, TAMM41, TANGO2, TARS1, TARS2, TATDN1, TATDN2, TATDN3, TAX1BP1, TBC1D19, TBC1D2, TBCA, TBCB,
TBL1X, TBL3, TBX1, TBX3, TCAIM, TCEA1, TCEANC2, TCN1, TCTN2, TCTN3, TDP2, TDRG1, TEFM, TERF1, TEX9, TFIP11, TGFB2, THADA, THAP1, THAP5, THAP9, THEM4, THOC1, THOC5, THRAP3,
THUMPD3, THYN1, TIGD4, TIMM10B, TIMM17B, TIMM50, TIMM8B, TIMM9, TIPE3, TLE2, TLR5, TM2D1, TM9SF4, TMA7, TMBIM6, TMED10, TMEM106B, TMEM109, TMEM126A, TMEM128, TMEM131L, TMEM135, TMEM138, TMEM144, TMEM154,
TMEM156, TMEM167A, TMEM167B, TMEM170A, TMEM179B, TMEM183A, TMEM183BP, TMEM258, TMEM273, TMEM41A, TMEM59, TMEM87A, TMEM91, TMPRSS11F, TMSB4X, TMT1A, TMT1B, TMTC3, TMUB2, TNFRSF10B, TNFRSF17, TNFRSF19, TNFRSF21, TNPO3, TOB2,
TOM1, TOMM20, TOMM40L, TOMM6, TOR1AIP1, TP53BP1, TPH2, TPI1P2, TPP1, TPRKB, TPX2, TRAF5, TRAF6, TRAFD1, TRAPPC12, TRAPPC3L, TRAPPC4, TRAPPC6B, TRIAP1, TRIM38, TRIM4, TRIM5, TRIM59, TRIM6-TRIM34, TRIM69,
TRIP4, TRMO, TRMT11, TRMT112, TRNAU1AP, TRPM7, TRPS1, TSEN15, TSEN2, TSFM, TSG101, TSLIG1, TTC12, TTC23, TTC23L, TTC31, TTC8, TTF2, TTI1, TTPAL, TUBAL3, TUBD1, TXNDC17, TXNDC2, TYK2,
TYW2, TYW5, UBA5, UBA52, UBAC2, UBAC2-AS1, UBC, UBE2L6, UBE2T, UBE2Z, UBE4A, UBFD1, UBL7, UBLCP1, UBR1, UBXN1, UGGT1, UNC13B, UNC45A, UNC50, UNK, UPRT, UQCC1, UQCC3, UQCC5,
UQCC6, UQCR10, UQCRB, UQCRQ, USF1, USP1, USP14, USP2, USP39, USP48, USP50, UTP11, UTP14A, UTP25, UTP3, UTP6, VDAC2, VEGFA, VILL, VIM, VIPAS39, VIRMA, VPS13B, VPS25, VPS33A,
VPS33B, VPS37A, VPS45, VPS50, VPS51, VSIR, VTA1, VTI1A, VTRNA1-1, VTRNA1-2, VTRNA1-3, VTRNA2-1, VWA3B, VWA5A, WBP4, WDCP, WDR11, WDR13, WDR18, WDR20, WDR27, WDR3, WDR33, WDR4, WDR48,
WDR53, WDR55, WDR7, XPO1, XRCC4, XRRA1, XTBD1, XYLB, YARS2, YEATS4, YIPF5, YJU2, YTHDC1, ZBED5, ZBED8, ZBED8L, ZBTB14, ZBTB17, ZBTB37, ZBTB38, ZBTB41, ZC3H13, ZC3H14, ZC3H6, ZC3HAV1,
ZCCHC17, ZCCHC4, ZCCHC8, ZCWPW1, ZDHHC6, ZEB2, ZFC3H1, ZFP69B, ZFYVE19, ZFYVE26, ZGRF1, ZNF100, ZNF121, ZNF133, ZNF140, ZNF17, ZNF174, ZNF181, ZNF204P, ZNF215, ZNF221, ZNF223, ZNF23, ZNF24, ZNF253,
ZNF26, ZNF268, ZNF271P, ZNF284, ZNF292, ZNF3, ZNF317, ZNF331, ZNF335, ZNF33B, ZNF341, ZNF343, ZNF391, ZNF394, ZNF414, ZNF419, ZNF428, ZNF433, ZNF438, ZNF440, ZNF45, ZNF451, ZNF473, ZNF48, ZNF485,
ZNF501, ZNF510, ZNF512, ZNF526, ZNF546, ZNF551, ZNF565, ZNF566, ZNF57, ZNF571, ZNF573, ZNF582, ZNF585B, ZNF589, ZNF593, ZNF613, ZNF614, ZNF621, ZNF622, ZNF628, ZNF644, ZNF653, ZNF665, ZNF669, ZNF670,
ZNF670-ZNF695, ZNF689, ZNF691, ZNF764, ZNF77, ZNF771, ZNF780A, ZNF781, ZNF785, ZNF789, ZNF8, ZNF83, ZNF830, ZNF843, ZNF92, ZNF93, ZNHIT3, ZNHIT6, ZNRD2, ZNRF2, ZSCAN12, ZSCAN25, ZSCAN30, ZSCAN32, ZUP1
